Orofaciodigital syndrome 13
Homo sapiens, Enrichr library Rare Diseases AutoRIF Gene Lists

Set type: genes associated with a disease
Resource: https://amp.pharm.mssm.edu/geneshot/

Genes (29):
ARL13B, CAST, CDKL1, CDKL2, CDKL3, CEP290, CHAT, CLPS, COIL, DDX59, EVC, EVC2, GAL, GLI3, IFT57, LAT, OFD1, RP2, RPGR, RPGRIP1, RPGRIP1L, SELL, SHH, TCTN1, TCTN2,
TCTN3, TMEM138, TMEM17, TMEM231
